Therapeutic Target Database, literature-reported target

Drugs by highest clinical status
Investigative: URMC-099 (inhibitor)

Function: Promotes neuronal apoptosis by up-regulating cyclin-D1 (CCND1) expression. This is done by the phosphorylation of SRSF2, leading to the suppression of p53/TP53 phosphorylation thereby relieving the repressive effect of p53/TP53 on cyclin-D1 (CCND1) expression. Phosphorylates ACIN1, and redistributes it from the nuclear speckles to the nucleoplasm, resulting in cyclin A1 but not cyclin A2 up-regulation. Plays an essential role in spliceosomal B complex formation via the phosphorylation of DDX23/PRP28. Can mediate hepatitis B virus (HBV) core protein phosphorylation. Plays a negative role in the regulation of HBV replication through a mechanism not involving the phosphorylation of the core protein but by reducing the packaging efficiency of the pregenomic RNA (pgRNA) without affecting the formation of the viral core particles. Serine/arginine-rich protein-specific kinase which specifically phosphorylates its substrates at serine residues located in regions rich in arginine/serine dipeptides, known as RS domains and is involved in the phosphorylation of SR splicing factors and the regulation of splicing.
EC number: EC 2.7.11.1
Class: Kinase
Synonyms: Serine/arginine-rich protein-specific kinase 2; SR-protein-specific kinase 2; SFRS protein kinase 2
Gene: SRPK2
Target: SRSF protein kinase 2 (SRPK2)
